intracellular protein-containing complex (GO:0140535)
Homo sapiens, miEAA, GO Annotations indirect mature

microRNAs (38):
hsa-miR-6810-3p, hsa-miR-6736-3p, hsa-miR-6727-3p, hsa-miR-6887-5p, hsa-miR-6785-5p, hsa-miR-7111-5p, hsa-miR-6825-5p, hsa-miR-4767, hsa-miR-873-5p, hsa-miR-4723-5p, hsa-miR-4721, hsa-miR-93-5p, hsa-miR-6752-3p, hsa-miR-149-3p, hsa-miR-6829-5p, hsa-miR-4722-3p, hsa-miR-6856-3p, hsa-miR-4728-5p, hsa-miR-6870-5p, hsa-miR-5698, hsa-miR-4660, hsa-miR-17-5p, hsa-miR-604, hsa-miR-4530, hsa-miR-6883-5p,
hsa-miR-3141, hsa-miR-6890-3p, hsa-miR-130b-3p, hsa-miR-646, hsa-miR-6801-3p, hsa-miR-7-5p, hsa-miR-4715-3p, hsa-miR-4446-3p, hsa-miR-3943, hsa-miR-150-5p, hsa-miR-6795-5p, hsa-miR-199a-3p, hsa-miR-500b-3p
